Cell type: B cell, Undefined, Basal cell carcinoma
Species: Homo sapiens
Database: CellMarker 2.0
Cell Ontology: CL:0000236
Papers: Clonal replacement of tumor-specific T cells following PD-1 blockade. Nature medicine 2019 (PMID 31359002) | Investigating Mechanisms of Response or Resistance to Immune Checkpoint Inhibitors by Analyzing Cell-Cell Communications in Tumors Before and After Programmed Cell Death-1 (PD-1) Targeted Therapy: An Integrative Analysis Using Single-cell RNA and Bulk-RNA Sequencing Data. Oncoimmunology 2021 (PMID 33868792)
Tissue: Undefined
Condition: Basal cell carcinoma

Marker genes (2):
- CD19 (CD19 molecule): experiment (PMID 31359002, 33868792)
- CD79A (CD79a molecule): experiment (PMID 31359002, 33868792)
